Acute disseminated encephalomyelitis
Homo sapiens, Enrichr library Rare Diseases AutoRIF ARCHS4 Predictions

Set type: genes associated with a disease
Resource: https://amp.pharm.mssm.edu/geneshot/

Genes (200):
PNPLA6, TNIP1, CTSB, SLC43A2, ACSL1, RAB5C, GAA, ELF4, TNFSF9, SLAMF1, TNFRSF1B, ICAM1, NFKB2, HLA-DRB1, ITGAX, MYO1G, RASSF4, FCER1G, AP5Z1, TRAF1, WDR81, GBP2, PLAUR, RAB20, RAB7B,
IFI35, TICAM1, PTPN1, STAT5A, ARHGEF2, LITAF, GAK, SIRPA, CTSZ, HLA-A, LAPTM5, ZC3H12A, NCF2, TRIM25, PLEKHO2, IL1RN, EMILIN2, NIPAL4, FCGRT, GPR84, NUCB1, SRC, RNF19B, MAN2B1, GRINA,
TLR2, ANXA11, XXBAC-BPG116M5.17, MGAT1, FLVCR2, BCL3, TCIRG1, SOD2, HLA-DPB1, DPP7, CH507-9B2.1, CD40, OGFR, TNFRSF14, TNFAIP2, SIGLEC1, CYP27A1, PML, CD274, HCK, HELZ2, PIM3, GADD45B, RPS6KA1, TPP1,
GNAI2, RAB35, ACOD1, SQOR, MYO9B, PARP12, IFNGR2, GRN, ARAP1, TAP1, PRKCD, CD4, RAPGEF1, IRF5, KCNN4, METRNL, RELB, USF2, LGALS9, CEBPB, SIGLEC9, TYMP, GRAMD1A, CHMP4B, PFKFB3,
CCL3L3, LAMP1, CXCL16, STK40, SPSB1, NFKB1, LILRB5, FURIN, SLC2A6, NPL, FTL, ELL, PIK3AP1, DHX58, GM2A, SPHK1, MOB3C, SBNO2, IL27, NAPA, CYBA, MVP, SOCS3, PARP10, OSCAR,
APOL3, ABCD1, CREG1, ARHGEF11, PIK3R5, SPI1, AMPD3, ARHGAP31, GPR132, CD163, RHOG, SLAMF7, CCRL2, C1QA, SOCS1, ACP2, CTSH, CCR5, PTK2B, PSAP, CAPG, EHD1, STAT6, ACP5, EFHD2,
IFI30, LILRB1, PLEKHM2, C3AR1, MSC, IER3, MMP19, MAPKAPK2, IL10RA, IL15RA, STAB1, TOM1, FOLR2, CD14, LAP3, TMBIM1, IRF7, CYTH1, OASL, ARL8A, CTSD, TNF, CLCN7, TFEB, THEMIS2,
TPCN1, RNASE1, LILRB4, TSPAN33, LGMN, TMEM127, SLC15A3, IRAK2, NFKBIE, C1QC, STXBP2, SLC66A2, UNC93B1, LILRB2, PILRA, ADORA2A, CSF1R, LYN, NINJ1, KCNQ1, ADPRH, CD68, CCR1, PLEKHO1, STX11
